Organism: Homo sapiens
Source: ChEA3 tissue library, all tissues
Content: genes co-expressed with the factor in samples of this tissue

Co-expressed genes (300):
FPR1, PROK2, TNFRSF10C, CXCR1, LILRB3, ITGAX, FPR2, P2RY13, CSF2RB, CXCR2, CEACAM3, NFAM1, ADGRG3, VNN2, MMP25, GLT1D1, MYO1F, ZDHHC18, ABTB1, VSIR, NCF2, NADK, CSF3R, MXD1, EVI2B,
ARRB2, TLR8, NCF1B, SMAP2, HCK, TREM1, SIRPB1, AQP9, ALOX5, NAMPT, FAM157A, MNDA, DYSF, SIGLEC5, HCAR2, FFAR2, TLR2, C5AR1, LILRA6, SPI1, TREML2, RASGRP4, ADGRE5, ARAP1, WAS,
APOBR, FCGR3B, ADAM8, LRRC25, XPO6, ACSL1, THEMIS2, CHST15, LITAF, IL17RA, RNF149, FMNL1, ATG16L2, HRH2, FGR, ADGRE3, SIRPB2, NCF1, VASP, AC018755.18, FRAT1, RASSF2, HLA-E, NBEAL2, RIPOR2,
CPPED1, HLA-C, LILRA2, IL1R2, SLC11A1, GMIP, PTAFR, SECTM1, LYN, FCGR1BP, TREML4, HCAR3, TLR9, APOBEC3A, CYTH4, SIGLEC14, CLEC7A, AP5B1, NOD2, EFHD2, CFP, GPSM3, TLR4, DOK3, MSRB1,
R3HDM4, ARHGAP27, TMEM71, RP11-206L10.2, LILRA1, YPEL3, HLA-B, PLBD1, PRKCD, CLEC4E, TLR1, SIGLEC9, IFITM2, SSH2, ITGAM, DPEP2, OSCAR, ITM2B, TLR6, NCF1C, SLC12A9, CCR3, GCA, CTSS, ARHGAP30,
JAML, SELPLG, IL6R, STAT6, MCL1, ARHGAP9, STK40, HCLS1, PILRA, NCF4, HCG27, SELL, APBB1IP, CR1, NIBAN1, STEAP4, KDM6B, MEFV, ABCA7, LIMK2, ADGRE2, FGD3, SBNO2, CDC42SE1, LILRB2,
PLCB2, SLC6A6, STAT5B, RARA, TCIRG1, LRP10, LCP1, CD300LB, NLRC4, TREML3P, ICAM3, RXRA, LILRA5, DENND3, ARHGAP25, STX11, FCGR3A, HK3, TMEM154, TXNIP, PPP1R18, TNFRSF1B, PIK3CD, TRIM25, MOB3A,
WIPF1, MAP3K3, CORO1A, MX2, HLA-A, SLC45A4, PREX1, S100A9, CYP4F3, EHBP1L1, RGS14, FRAT2, CCR1, SIRPA, FGL2, GLIPR2, AOAH, GRK2, PLXNC1, GNAI2, TRAPPC14, SLC12A6, ARHGAP45, PSTPIP1, RP1-229K20.5,
ELL, MEGF9, FCGR1A, AKNA, LSP1, PHC2, RP4-669L17.8, KIAA0040, SORL1, TRANK1, IRF1, SHKBP1, TMEM127, LLNLF-173C4.2, OGFRL1, PLEKHO2, RP11-120K18.3, SEC14L1, IQSEC1, LAPTM5, PIK3R5, TFEB, WDTC1, C10orf105, IGF2R,
TECPR2, CCDC88B, TAGAP, FKBP8, LRRK2, PPM1M, FCGR2C, TAP1, MYD88, ELF4, RIN3, NLRP12, RPS6KA1, CYTH1, CTDSP1, FLOT2, CCDC69, SIGLEC10, ALPL, RASSF5, C19orf38, RELT, ARHGAP26, STXBP2, PTPRC,
PBX2, PTPRE, BCL3, CLEC4D, KCNE3, FCN1, LIPN, FOXO4, SLC9A8, TNFRSF1A, NAMPTP1, IRF9, PTPRJ, ARAP3, RHOG, BTN3A1, LRCH4, DHX34, GBP2, PHOSPHO1, DOCK8, COTL1, IRAK3, RASSF3, MPEG1,
SLC46A2, TYK2, RP11-34P13.15, IGSF6, RNF166, CLEC12A, SUN2, ZYX, NLRP1, TFE3, CASS4, PADI4, NHSL2, TGFB1, TYMP, IL4R, LFNG, GRK6, CD53, LCP2, DDX60L, MGAM, SLC43A2, CSK, PTPN6

Transcription factor: BCL6 (BCL6 transcription repressor)
